# GOBP_REGULATION_OF_POST_TRANSCRIPTIONAL_GENE_SILENCING

Organism: Mus musculus
Source: MSigDB 2026.2.Mm, GO biological process

regulation of post-transcriptional gene silencing

Members (37):
- Adar (adenosine deaminase, RNA-specific)
- Ago2 (argonaute RISC catalytic subunit 2)
- Bcdin3d (BCDIN3 domain containing)
- Bmp4 (bone morphogenetic protein 4)
- Dgcr8 (DGCR8, microprocessor complex subunit)
- Dnd1 (DND microRNA-mediated repression inhibitor 1)
- Elavl1 (ELAV like RNA binding protein 1)
- Elob (elongin B)
- Elobl (elongin B-like)
- Eloc (elongin C)
- Fmr1 (fragile X messenger ribonucleoprotein 1)
- Focad (focadhesin)
- Fxr1 (FMR1 autosomal homolog 1)
- Hnf1a (HNF1 homeobox A)
- Il6 (interleukin 6)
- Lin28a (lin-28 homolog A)
- Lin28b (lin-28 homolog B)
- Mael (maelstrom spermatogenic transposon silencer)
- Mecp2 (methyl CpG binding protein 2)
- Mir154 (microRNA 154)
- Mir361 (microRNA 361)
- Mirlet7a-2 (microRNA let7a-2)
- Pum1 (pumilio RNA-binding family member 1)
- Pum2 (pumilio RNA-binding family member 2)
- Ripk1 (receptor (TNFRSF)-interacting serine-threonine kinase 1)
- Stat3 (signal transducer and activator of transcription 3)
- Tent2 (terminal nucleotidyltransferase 2)
- Tgfb1 (transforming growth factor, beta 1)
- Tial1 (Tia1 cytotoxic granule-associated RNA binding protein-like 1)
- Tnrc6c (trinucleotide repeat containing 6c)
- Trim71 (tripartite motif-containing 71)
- Trp53 (transformation related protein 53)
- Trub1 (TruB pseudouridine (psi) synthase family member 1)
- Zc3h10 (zinc finger CCCH type containing 10)
- Zfp36 (zinc finger protein 36)
- Zmpste24 (zinc metallopeptidase, STE24)
- Zswim8 (zinc finger SWIM-type containing 8)

Exact source: GO:0060147
